Organism: Mus musculus
Source: Enrichr library MGI Mammalian Phenotype 2017
Set type: genes associated with a phenotype

Genes (9):
Cyp11b1, Agtr1a, Gpr4, Fermt1, Akap11, Mas1, Slc26a7, Mmp17, Slc12a1

Gene set: MP:0008055 increased urine osmolality
